# GPATCH11

Organism: Homo sapiens
Source: Harmonizome dataset Pathway Commons Protein-Protein Interactions
Set type: interacting protein
Association: protein-protein associations from low-throughput or high-throughput protein-protein interaction data
Measurement: association by data aggregation

G patch domain containing 11.  (NCBI Entrez Gene Database, 253635)

Genes (35):
SNRPD2, SNRPA1, SNRPE, CCDC97, DDX46, TTC33, NRF1, SF3B3, PHF5A, SF3A2, DNAJC8, RBM17, DHX15, SF3A3, DDX42, CRTAP, RBM39, SF3B4, CHERP, SNRPN, SF3B5, SNRPD1, SNRPF, UBC, SF3B2,
SNRPG, U2SURP, HTATSF1, SKIC8, SNRPB2, SF3A1, SF3B1, SNRPD3, SNRPB, P3H1

Link: http://www.ncbi.nlm.nih.gov/gene/253635
